# BITTER ALCOHOLIC BEVERAGE CONSUMPTION

Organism: Homo sapiens
Source: Enrichr library GWAS Catalog 2025
Set type: genes mapped to variants associated with a trait
Resource: https://www.ebi.ac.uk/gwas

Genes (73):
- PEPD (peptidase D)
- CPNE8 (copine 8)
- XYLB (xylulokinase)
- UNCX (UNC homeobox)
- SENP7 (SUMO specific peptidase 7)
- NUBPL (NUBP iron-sulfur cluster assembly factor, mitochondrial)
- CNTNAP2 (contactin associated protein 2)
- ACSS3 (acyl-CoA synthetase short chain family member 3)
- INPP4B (inositol polyphosphate-4-phosphatase type II B)
- RMC1 (regulator of MON1-CCZ1)
- AGBL1 (AGBL carboxypeptidase 1)
- TCF4 (transcription factor 4)
- GCKR (glucokinase regulator)
- PPP1R13B (protein phosphatase 1 regulatory subunit 13B)
- NRXN2 (neurexin 2)
- RPS6KA5 (ribosomal protein S6 kinase A5)
- TNFSF13 (TNF superfamily member 13)
- DPYSL2 (dihydropyrimidinase like 2)
- FBXO40 (F-box protein 40)
- TET3 (tet methylcytosine dioxygenase 3)
- NALF1 (NALCN channel auxiliary factor 1)
- ACSS1 (acyl-CoA synthetase short chain family member 1)
- DTD1 (D-aminoacyl-tRNA deacylase 1)
- TAS2R38 (taste 2 receptor member 38)
- ADH1C (alcohol dehydrogenase 1C (class I), gamma polypeptide)
- PLXNA2 (plexin A2)
- POLR2B (RNA polymerase II subunit B)
- SCAPER (S-phase cyclin A associated protein in the ER)
- BAHCC1 (BAH domain and coiled-coil containing 1)
- MAD1L1 (mitotic arrest deficient 1 like 1)
- ZKSCAN2 (zinc finger with KRAB and SCAN domains 2)
- CADM2 (cell adhesion molecule 2)
- PALM (paralemmin)
- LRPPRC (leucine rich pentatricopeptide repeat containing)
- DNAH2 (dynein axonemal heavy chain 2)
- SEZ6L2 (seizure related 6 homolog like 2)
- ACTR1B (actin related protein 1B)
- PTPRD (protein tyrosine phosphatase receptor type D)
- GPC6 (glypican 6)
- SYT14 (synaptotagmin 14)
- KCTD16 (potassium channel tetramerization domain containing 16)
- ST8SIA3 (ST8 alpha-N-acetyl-neuraminide alpha-2,8-sialyltransferase 3)
- SETD5 (SET domain containing 5)
- FOXN2 (forkhead box N2)
- MLF2 (myeloid leukemia factor 2)
- STAT6 (signal transducer and activator of transcription 6)
- MMRN1 (multimerin 1)
- RELN (reelin)
- TSPAN12 (tetraspanin 12)
- PAX2 (paired box 2)
- DPP6 (dipeptidyl peptidase like 6)
- ADH1B (alcohol dehydrogenase 1B (class I), beta polypeptide)
- LINC02210-CRHR1 (LINC02210-CRHR1 readthrough)
- CSMD1 (CUB and Sushi multiple domains 1)
- NF1 (neurofibromin 1)
- ANKRD36 (ankyrin repeat domain 36)
- SORL1 (sortilin related receptor 1)
- TNFSF12-TNFSF13 (TNFSF12-TNFSF13 readthrough)
- SLC39A8 (solute carrier family 39 member 8)
- TNRC6B (trinucleotide repeat containing adaptor 6B)
- AGBL2 (AGBL carboxypeptidase 2)
- SERPINA1 (serpin family A member 1)
- ARHGAP15 (Rho GTPase activating protein 15)
- RBFOX1 (RNA binding fox-1 homolog 1)
- CIC (capicua transcriptional repressor)
- CDH8 (cadherin 8)
- ADH7 (alcohol dehydrogenase 7 (class IV), mu or sigma polypeptide)
- MLXIPL (MLX interacting protein like)
- MTF2 (metal response element binding transcription factor 2)
- POLR3H (RNA polymerase III subunit H)
- ERCC4 (ERCC excision repair 4, endonuclease catalytic subunit)
- IGSF9B (immunoglobulin superfamily member 9B)
- KLB (klotho beta)
